Organism: Mus musculus
Source: Gene Ontology annotations
Aspect: molecular function
Evidence codes: IBA biological aspect of ancestor; IEA electronic annotation; ISO sequence orthology; ISS sequence or structural similarity

Genes annotated directly (3):
- Nudt18 (nudix hydrolase 18): enables, ISS; IBA; IEA; ISO
- Nudt5 (nudix hydrolase 5): enables, ISS; IEA; ISO
- Nudt15 (nudix hydrolase 15): enables, IBA; ISO

GO term: 8-oxo-dGDP phosphatase activity
Catalysis of the reaction 8-oxo-dGDP + H2O = 8-oxo-dGMP + phosphate.
Identifier: GO:0044715
Parent terms: is a nucleoside diphosphate phosphatase activity
